Organism: Drosophila melanogaster
Source: Gene Ontology annotations
Aspect: biological process
Evidence codes: IMP mutant phenotype

Genes annotated directly (5):
- CG31406 (uncharacterized protein): involved in, IMP PMID:21164016
- Tak1 (TGF-beta activated kinase 1): involved in, IMP PMID:11287182
- scaf (scarface): involved in, IMP PMID:25737837
- spdi (split discs): involved in, IMP PMID:21703590
- Socs36E (Suppressor of cytokine signaling at 36E): involved in, IMP PMID:12101419

GO term: notum morphogenesis
The process in which the anatomical structures of the dorsal part of the body are generated and organized.
Identifier: GO:0048802
Parent terms: is a post-embryonic animal morphogenesis; part of wing disc morphogenesis; part of notum development
